abnormal pericyte morphology
Mus musculus, Mouse Genome Informatics, Mammalian Phenotype annotations of single-gene genotypes

any structural anomaly of the connective tissue cells that occurs around capillaries or other small blood vessels

Identifier: MP:0003719
Synonyms: abnormal adventitial reticular cell morphology; abnormal cell of Rouget morphology; abnormal pericyte of Rouget morphology
Parent terms: is a abnormal blood vessel morphology

Genes whose perturbation gives this phenotype (17):
- Cbs (cystathionine beta-synthase): Cbs<tm1Unc>/Cbs<+> PMID:25016930
- Tek (TEK receptor tyrosine kinase): Tek<tm1Dmt>/Tek<tm1Dmt> PMID:15899871
- Pdgfd (platelet-derived growth factor, D polypeptide): Pdgfd<tm1Ueks>/Pdgfd<tm1Ueks> PMID:27032083
- Angptl4 (angiopoietin-like 4): Angptl4<tm1Vlcg>/Angptl4<tm1Vlcg> PMID:21832056
- S1pr1 (sphingosine-1-phosphate receptor 1): S1pr1<tm1Rlp>/S1pr1<tm1Rlp> PMID:11032855
- Flvcr2 (feline leukemia virus subgroup C cellular receptor 2): Flvcr2<tm1.2Tda>/Flvcr2<tm1.2Tda> PMID:32369453
- Dcbld2 (discoidin, CUB and LCCL domain containing 2): Dcbld2<tm1.1Mhms>/Dcbld2<tm1.1Mhms> PMID:24177422
- Notch3 (notch 3): Notch3<tm1Grid>/Notch3<tm1Grid> PMID:26563570
- Parva (parvin, alpha): Parva<tm1Ref>/Parva<tm1Ref> PMID:19798050
- Lpar4 (lysophosphatidic acid receptor 4): Lpar4<tm1Sati>/Y PMID:20713964; Lpar4<tm1Sati>/Lpar4<tm1Sati> PMID:20713964
- Ptprj (protein tyrosine phosphatase receptor type J): Ptprj<tm1Taka>/Ptprj<tm1Taka> PMID:12588999
- Runx1 (runt related transcription factor 1): Runx1<tm1.1(RUNX1*)Homy>/Runx1<tm1.1(RUNX1*)Homy> PMID:20647008
- Pdgfrb (platelet derived growth factor receptor, beta polypeptide): Pdgfrb<tm8Sor>/Pdgfrb<tm8Sor> PMID:14624252; Pdgfrb<tm9Sor>/Pdgfrb<tm9Sor> PMID:14624252; Pdgfrb<tm7Sor>/Pdgfrb<tm7Sor> PMID:14624252; 9 more
- Bcl2 (B cell leukemia/lymphoma 2): Bcl2<tm1Sjk>/Bcl2<tm1Sjk> PMID:15708569
- Vegfa (vascular endothelial growth factor A): Vegfa<tm1Pec>/Vegfa<tm1Pec> PMID:12039984
- Pdgfb (platelet derived growth factor subunit B): Pdgfb<tm1Cbet>/Pdgfb<tm1Cbet> PMID:10419690; Pdgfb<tm3.1Cbet>/Pdgfb<tm3.1Cbet> PMID:12897053; Pdgfb<tm1Cbet>/Pdgfb<tm3.1Cbet> PMID:12897053; 1 more
- Sox18 (SRY (sex determining region Y)-box 18): Sox18<Ra-Op>/Sox18<Ra-Op> PMID:19429912
